microRNA set: TMEM209
Species: Homo sapiens
Database: miEAA, NPInter precursor

microRNAs (2):
hsa-mir-99a, hsa-mir-30c-1
